Organism: Drosophila melanogaster
Source: Alliance of Genome Resources disease annotations
Evidence codes: IEA electronic annotation

Associated genes (19):
- CG33177 (uncharacterized protein): marker via orthology, IEA based on Ptges (Rno)
- CG33178 (uncharacterized protein): marker via orthology, IEA based on Ptges (Rno)
- Mgstl (Microsomal glutathione S-transferase-like): marker via orthology, IEA based on Ptges (Rno)
- nec (necrotic): marker via orthology, IEA based on SERPINA3 (Hsa)
- Spn27A (Serpin 27A): marker via orthology, IEA based on SERPINA3 (Hsa)
- Spn28B (Serpin 28B): marker via orthology, IEA based on SERPINA3 (Hsa)
- Spn28Da (Serpin 28Da): marker via orthology, IEA based on SERPINA3 (Hsa)
- Spn28Db (Serpin 28Db): marker via orthology, IEA based on SERPINA3 (Hsa)
- Spn28Dc (Serpin 28Dc): marker via orthology, IEA based on SERPINA3 (Hsa)
- Spn28F (Serpin 28F): marker via orthology, IEA based on SERPINA3 (Hsa)
- Spn31A (Serpin 31A): marker via orthology, IEA based on SERPINA3 (Hsa)
- Spn38F (Serpin 38F): marker via orthology, IEA based on SERPINA3 (Hsa)
- Spn42Dd (Serpin 42Dd): marker via orthology, IEA based on SERPINA3 (Hsa)
- Spn43Aa (Serpin 43Aa): marker via orthology, IEA based on SERPINA3 (Hsa)
- Spn47C (Serpin 47C): marker via orthology, IEA based on SERPINA3 (Hsa)
- Spn53F (Serpin 53F): marker via orthology, IEA based on SERPINA3 (Hsa)
- Spn55B (Serpin 55B): marker via orthology, IEA based on SERPINA3 (Hsa)
- Spn88Ea (Serpin 88Ea): marker via orthology, IEA based on SERPINA3 (Hsa)
- Spn88Eb (Serpin 88Eb): marker via orthology, IEA based on SERPINA3 (Hsa)

Further genes annotated to more specific terms (13):
conv, Tehao, CG8197, p53, nan, Pvr, Tl, Myd88, csw, FoxP, Spn85F, CG43366, Toll-9

Disease: papilloma
A cell type benign neoplam that is composed of epithelial tissue on papillae of vascularized connective tissue.
Identifier: DOID:2615
Synonyms: papillomas; papillomatoses; papillomatosis
Parent terms: is a cell type benign neoplasm; is a squamous cell neoplasm
Child terms with annotated genes: recurrent respiratory papillomatosis (2); focal nonepidermolytic palmoplantar keratoderma (1); choroid plexus papilloma (1); skin papilloma (9); inverted papilloma (1)
